Curated gene-disease associations, Comparative Toxicogenomics Database
Organism: Homo sapiens

Bile Acid Malabsorption, Primary: SLC10A2 (OMIM 613291)
Bile Acid Synthesis Defect, Congenital, 3: CYP7B1 (OMIM 613812)
Bile Duct Diseases: FECH (PMID 10464147); MAGEE1 (PMID 30515189)
Bile Duct Neoplasms: EGFR (PMID 17341899); ZNF667-AS1 (PMID 29707199)
Bile acid synthesis defect, congenital, 1: HSD3B7 (OMIM 607765)
Bile acid synthesis defect, congenital, 2: AKR1D1 (PMID 21185810, 25304492)
Bile acid synthesis defect, congenital, 4: AMACR (OMIM 214950)
Biliary Atresia: HAMP (PMID 16627878)
Biliary Tract Neoplasms: ELF3 (PMID 26258846); FGFR2 (PMID 40307985); PRKACB (PMID 26258846)
Binge Drinking: EFHD2 (PMID 28397836)
Binge-Eating Disorder: CNR1 (PMID 23072421)
Biotinidase Deficiency: BTD (OMIM 253260)
Birdshot Chorioretinopathy: ERAP2 (PMID 36013011)
Birk-Barel Mental Retardation Dysmorphism Syndrome: KCNK9 (OMIM 612292)
Birt-Hogg-Dube Syndrome: FLCN (PMID 12204536, 24726356, 27072130)
Bjornstad syndrome: BCS1L (OMIM 262000)
Blast Crisis: AICDA (PMID 21570118); BCR (PMID 21570118)
Blau syndrome: NOD2 (PMID 11528384, 15086578, 15459013, 19467619)
Bleeding Disorder due to Defective Thromboxane A2 Receptor: TBXA2R (OMIM 614009)
Blepharophimosis syndrome Ohdo type: MED12 (OMIM 300895)
Blepharophimosis syndrome type 1: FOXL2 (PMID 16219626, 20429427, 21889601)
Blepharophimosis, Ptosis, and Epicanthus Inversus: FOXL2 (OMIM 110100)
Blepharoptosis: LRRK2 (PMID 31174552)
Blepharospasm: DRD5 (PMID 11781417)
Blister: ADAM17 (PMID 19167455)
Blood Coagulation Disorders, Inherited: MTHFR (PMID 17493413)
Blood Loss, Surgical: PTI (PMID 9806378)
Bloom Syndrome: BLM (PMID 21440839); UNG (PMID 2106500)
Blue cone monochromatism: OPN1LW (OMIM 303700); OPN1MW (OMIM 303700)
Body-Weight Trajectory: POMC (PMID 6274165)
Bohring syndrome: ASXL1 (PMID 21706002)
Bone Diseases, Endocrine: PDGFA (PMID 18635661); PTH (PMID 18635661)
Bone Fragility with Contractures, Arterial Rupture, and Deafness: PLOD3 (OMIM 612394)
Bone Marrow Diseases: ABCC12 (PMID 18466103); NQO2 (PMID 12351651); TINF2 (PMID 18252230)
Bone Marrow Failure Disorders: CSF2 (PMID 38348709)
Bone Marrow Neoplasms: CSF3 (PMID 20026017)
Boomerang dysplasia: FLNB (OMIM 112310)
Borjeson-Forssman-Lehmann syndrome: PHF6 (OMIM 301900)
Bothnia Retinal Dystrophy: RLBP1 (OMIM 607475)
Bowen-Conradi syndrome: EMG1 (OMIM 211180)
